# ACCMESO1

Organism: Homo sapiens
Source: Harmonizome dataset CCLE Cell Line Gene CNV Profiles
Set type: cell line
Association: gene-cell line associations by copy number variation of gene across cell lines
Measurement: copy number variation by microarray

A immortal human cell line cell that has the characteristics: Human malignant pleural mesothelioma cell line. (Cell Line Ontology, CLO_0050082)

High copy number (247):
LINC01014 ANOS1 ARHGEF37 STYK1 LY75 LY75-CD302 PCDHB11 PCDHB12 PCDHB13 PCDHB19P PCDHB18P PCDHB15 PCDHB14 PCDHB7 PCDHB4 PCDHB5 PCDHB16 PCDHB8 YIPF5 MRGPRX1 TAF7 SLC25A2 PCDHGB8P PCDHGC3 PCDHGC4
PCDHGC5 PCDHGA6 PCDHGA7 PCDHGA4 PCDHGA5 PCDHGB7 PCDHGA2 PCDHGA11 PCDHGB1 PCDHGB2 PCDHGA1 PCDHGA3 PCDHGA9 PCDHGB4 PCDHGA10 PCDHGB5 PCDHGB6 PCDHGA12 PCDHGA8 PCDHGB3 PCDHB17P PCDHB6 PCDHB9 PCDHB10 LOC729080
PCDH12 GNPDA1 RNF14 SPINK1 HMHB1 SPINK9 DELE1 ARHGAP26-AS1 SCGB3A2 C5orf46 LOC100505658 HDAC3 FCHSD1 ARAP3 SPRY4 RELL2 DIAPH1 SPINK6 SPINK14 SPINK7 ARHGAP26 NDFIP1 PCDH1 MIR5197 NR3C1
SPINK13 RBM22 SYNPO DCTN4 NDST1 CD74 STK32A KIF4B FBXO38 JAKMIP2 SLC36A1 DPYSL3 SLC36A2 FAT2 ZNF300 JAKMIP2-AS1 SLC36A3 HAND1 SAP30L MIR3141 TCOF1 RPS14 IL17B MRPL22 GRPEL2
PCYOX1L HTR4 SPINK5 LARP1 CNOT8 PPP2R2B-IT1 GPX3 ZNF300P1 GM2A CCDC69 GEMIN5 ANXA6 MFAP3 FAM114A2 SAP30L-AS1 PPP1R2B SGCD CDX1 SLC6A7 WASHC5 ARSI CAMK2A SPARC MYOZ3 KCTD16
ADRB2 NMUR2 AFAP1L1 G3BP1 TIMD4 FAXDC2 TNIP1 GLRA1 HAVCR1 HAVCR2 SH3TC2 LSM11 THG1L SOX30 PDGFRB CSF1R HMGXB3 NIPAL4 TIGD6 SLC26A2 ABLIM3 CARMN MIR145 MIR143 ATOX1
CSNK1A1 MIR548F3 POU4F3 GPR151 GRXCR2 SMIM3 PPARGC1B GARIN3 MED7 ITK CYFIP2 FNDC9 GALNT10 GRIA1 PRELID2 C5orf52 CLINT1 ADAM19 PLAC8L1 TCERG1 PPP2R2B SH3RF2 AQP7P3 GABRA6 GABRB2
NUDCD2 CCNG1 LARS1 RBM27 ADRA1B CCNJL FABP6 TTC1 PWWP2A LOC285629 IRGM PDE6A C1QTNF2 LOC285627 IL12B UBLCP1 PTPRN2 PTTG1 SLU7 MIR3142 ZBED8 MIR146A GABRG2 HMMR MAT2B
RNF145 LOC285626 ATP10B RGPD4-DT GABRA1 LOC642929 EBF1 MIR585 LINC01366 C5orf58 MIR378E FOXI1 MIR3912 LCP2 NPM1 GABRP EFCAB9 SPDL1 KCNMB1 UBTD2 TLX3 SH3PXD2B FGF18 MIR218-2 RPL26L1
LOC100268168 ERGIC1 SNORA74B ATP6V0E1 CREBRF BNIP1 STC2 NKX2-5 RANBP17 LOC285593 SPATA31C1 RARS1 FBLL1 MIR103B1 MIR103A1 PANK3 WWC1 DUSP1 NEURL1B BOD1 KCNIP1 SLC6A10P

Low copy number (323):
NFKBID, LOC100505622, KIRREL2, RPS6KA5, MIR4323, POU2F2, ZNF486, CNFN, CACNA1I, CPT1A, VIRMA, APLP1, ANXA4, NXPH3, KCNK18, LIPE, SPOP, CCL7, ENOX1, MEGF8, STAU2, NKAIN3, ANKRD36, RXRG, PSMG4,
PRMT2, TECRL, COL19A1, CSRNP3, EYS, LOC441454, LIN52, WDR35, ZNF679, KCNJ16, SHPRH, XIRP2, ZNF890P, FBXO28, DEGS1, TMCC3, CPNE5, CNIH4, MIR4742, WDR26, LBR, MIR320B2, UGT2B28, SRP9, SLC25A24,
CAPN8, CCDC185, STUM, PRAMEF11, ABCB10, RNF187, DUSP5P1, ACTA1, NUP133, ACBD3, LIN9, MIXL1, LEFTY1, PYCR2, LEFTY2, SDE2, FAM177B, MIA3, BROX, AIDA, HHIPL2, TAF1A, H2BP1, FCGR1BP, MIR664A,
SNORA36B, MIR194-1, MIR215, IARS2, LSP1P3, FEM1A, LINC02817, NVL, LINC01347, TAF5L, SPHAR, RAB4A, URB2, CCSAP, SWT1, BPNT1, JMJD4, LOC100130093, ZNF847P, SNAP47, ITPKB, MIR5008, WNT9A, PSEN2, GUK1,
GJC2, IBA57, PRSS38, WNT3A, ARF1, MRPL55, MIR3620, C1orf35, TRIM17, H3-3A, H3-4, H2AC25, MIR4666A, H2BC26, SLC30A10, RORA, DUSP10, HLX, PGBD5, LYPLAL1, SCN3B, TP53BP2, CAPN2, COQ8A, CAPN9,
C1orf198, ADAMTSL3, TRIM11, EPRS1, COA6, LOC149373, GNPAT, SPRTN, EXOC8, SNRPD2P2, TGFB2-AS1, RRP15, TATDN3, FLVCR1-DT, FLVCR1, ANGEL2, VASH2, LINC01341, LOC100294145, PARP1, ARV1, MIR1182, FAM89A, TTC13, HNRNPU,
CNIH3, LINC00210, NIBAN1, MIR4671, LINC00907, VN1R5, MIR3916, FSAF1, TRIM67, LINC02897, ZNF669, AGT, ZBTB18, DEFT1P, DEFT1P2, DEFA1B, DEFA1, RPS6KC1, LYPLAL1-AS1, AHCTF1, ADSS2, ZNF496, GCSAML-AS1, OR2W5, OR2C3,
NLRP2, OR2B11, HNRNPCL1, LOC649330, RBM34, MIR4753, MIR4677, LINC01132, COX20, CTIF, ENAH, MTARC1, TLR5, LINC00582, TSNAX, DISC2, ZNF695, COG2, GRID2, ZNF670, ZNF124, DNAH14, NLRP3, TGFB2, OR14I1,
OR2AK2, OR2W3, OR2L8, OR2T8, OR2M1P, SPMIP3, SCCPDH, LINC01354, IRF2BP2, OR13G1, PRAMEF2, OR2G3, OR6F1, OR2G2, GCSAML, DESI2, MIR1537, B3GALNT2, LINC00538, PROX1, OR2M5, KCTD3, LOC255654, TBCE, GGPS1,
ARID4B, LYPD8, RNU5F-1, AURKAP1, C1orf115, MARK1, FREM1, EXO5, ZNF670-ZNF695, DRC8, OR14A16, OR2L2, OR11L1, OR2L1P, OR2L5, SUSD4, MAP10, ZNF678, EPHX1, OR1C1, NID1, LYST, ERO1B, LINC00184, GNG4,
OBSCN, TFB2M, CNST, RAB3GAP2, MIR4427, KCNK1, MAP3K21, PGBD2, EXO1, LOC339529, TARBP1, MAP1LC3C, LGALS8-AS1, HEATR1, MIR548AE2, OR2L3, TRIM58, EDARADD, CHML, LGALS8, CEP170, OR2T1, NTPCR, LINC01139, FH,
OPN3, CATSPERE, OR2T12, OR2T33, OR2M2, OR2M4, OR2M3, TMEM63A, RPS7P5, MTR, OR2T6, ZNF692, ZNF672, OR14C36, OR2M7, GREM2, KMO, SIPA1L2, SMYD2, SPATA17, CELF2, LUZP2, MIR3124, SDCCAG8, OR2T4,
GALNT2, RHOU, KCNK2, SH3BP5L, IGSF3, RBFOX1, MIR3123, CENPF, SLC35F3, ZP4, EGLN1, LOC100130331, WDR64, CHRM3, PRAMEF1, SNORA14B, TOMM20, GPR137B, SLC25A33, DISC1, TSNAX-DISC1, FAM74A4, ZFP14
